Organism: Homo sapiens
Source: Harmonizome dataset GeneRIF Biological Term Annotations
Set type: biological term
Association: gene-biological term associations from literature-supported statements describing functions of genes
Measurement: association by literature curation

Genes (21):
CD7, RUFY1, ACP5, PIK3C3, COL5A1, CYP2C9, FEN1, PLEKHM1, RUSC1, TXNIP, IL6, RUBCN, SLC2A1, SCN5A, DENND5A, LGALS3, AP3B1, CYP2C19, KCNH2, POLB, BRAF

Gene list: run
